# stimulated

Organism: Homo sapiens
Source: Harmonizome dataset GeneRIF Biological Term Annotations
Set type: biological term
Association: gene-biological term associations from literature-supported statements describing functions of genes
Measurement: association by literature curation

Genes (722):
ABCA1, ABCB1, ABCE1, ABL1, ACP3, ACP5, ACTA2, ADA, ADAMTS1, ADCY2, ADCY4, ADCY6, ADIPOQ, ADIPOR1, ADM, ADORA1, ADORA2A, ADORA2B, ADORA3, ADRA2A, AGER, AGT, AGTR1, AHCYL1, AKAP13,
AKR1C3, AKT1, AKT2, AKT3, ALOX5, ALPL, AMH, AMHR2, ANGPT2, ANGPTL2, APC, APOC3, APOH, APP, APPL1, AQP2, AR, ARHGAP21, ARHGAP35, ARRB1, ASS1, ATF6, ATG5, ATG7, ATM,
ATP2C1, ATR, AURKA, AURKB, AXL, B4GALT1, BACE1, BACE2, BAK1, BAX, BCL2, BCL2L1, BECN1, BID, BIRC2, BMP2, BMP6, BMP7, BRAF, BRCA2, BRS3, BTK, C2CD2L, CALB1, CAMKK2,
CAMP, CAPN1, CARD9, CASP1, CASP3, CASP8, CASR, CAT, CBL, CBS, CCL11, CCL13, CCL17, CCL2, CCL20, CCL22, CCL23, CCL26, CCL3, CCL5, CCN1, CCN2, CCND1, CCND2, CCNT1,
CCR2, CCR3, CD14, CD2, CD209, CD274, CD28, CD36, CD38, CD40, CD40LG, CD5, CD58, CDC42, CDC6, CDH1, CDH3, CDH5, CDK2, CDK4, CDK5R1, CDK5R2, CDKN1A, CDKN1B, CEBPB,
CENPB, CFLAR, CFTR, CGB3, CHEK1, CHRNA7, CHRNE, CHUK, CITED2, CLDN16, CLDN3, CLEC10A, CLEC2D, CLEC7A, CLSPN, CLU, COL1A1, COL3A1, COMT, COP1, COX6C, COX7B, CRABP1, CREB1, CRP,
CSF1R, CSF2, CSF3, CSNK1A1, CTLA4, CTNNB1, CTNNBIP1, CTSD, CTSK, CTSL, CTSS, CX3CL1, CXCL1, CXCL10, CXCL11, CXCL12, CXCL13, CXCL14, CXCL8, CXCR1, CXCR2, CXCR4, CXCR6, CYBB, CYP19A1,
CYP2C19, CYP2C9, CYP3A4, DCK, DCN, DHX9, DMP1, DTL, DUOX1, DVL1, EDN1, EDNRA, EDNRB, EFNA1, EFNB2, EGF, EGFR, EGR1, EIF2S1, EIF4EBP1, ELANE, ELAVL1, ELOBP2, EMD, ENPP3,
EP300, EPAS1, EPHA8, EPHB2, EPO, EPOR, ERG, ESR1, ESR2, ETS1, EWSR1, F10, F11R, F2R, F2RL1, F3, FABP7, FADS1, FADS2, FAS, FASLG, FBXO11, FCGR2A, FCGR3A, FEN1,
FGF2, FGF7, FGFR1, FLNA, FLOT1, FLOT2, FMR1, FN1, FOS, FOXM1, FOXO1, FOXO3, FOXO4, FPR1, FPR2, FPR3, FSHR, FURIN, GAB1, GADD45A, GAS6, GCG, GCH1, GH1, GHRH,
GHRL, GIP, GLS, GNA12, GNAO1, GNAQ, GNAS, GNLY, GNRH1, GOLGA2, GP1BA, GPC3, GPHB5, GPR17, GPRC6A, GRB2, GRHL3, GRM1, GRM2, GRPR, GSK3B, GSN, GZMB, HDAC1, HGF,
HIF1A, HLA-DQB1, HLF, HMGA2, HMGB1, HMOX1, HNF4A, HOXB7, HPX, HRAS, HRH1, HSPA5, HSPA8, HTR1B, HUS1, ICAM1, IER3, IFI27, IFNA1, IFNB1, IFNG, IFNL1, IFNL3, IGF1, IGF1R,
IGFBP1, IGFBP3, IKBKG, IL10, IL10RA, IL12A, IL12B, IL13, IL17A, IL17F, IL18, IL1A, IL1B, IL1R1, IL2, IL21, IL23A, IL24, IL2RA, IL3, IL32, IL33, IL34, IL37, IL4,
IL5, IL6, IL6R, ILK, INCENP, INHA, INHBA, INHBB, INPP5D, INSL3, IRF1, IRF3, IRS1, ISG15, ITGA1, ITGA11, ITGA2, ITGA2B, ITGA4, ITGA5, ITGA6, ITGAV, ITGB1, ITGB2, ITGB3,
ITGB4, JAK1, JARID2, JUN, JUNB, JUP, KCNH2, KCNQ1, KCTD10, KDM3A, KIR2DS1, KIR3DL2, KITLG, KLF15, KLF9, KLK3, KLRB1, KMT5A, KRAS, LAMTOR5, LBP, LCN2, LGALS1, LIF, LIG1,
LMNA, LOX, LOXL4, LPAR1, LRP1, LRRC32, LRRK2, LTBP3, LTBR, LYN, MAP2K6, MAP3K7, MAPK1, MAPK14, MAPK3, MAPK8, MAPK8IP3, MAPK9, MAS1, MAS1L, MBL2, MDM2, ME1, MEN1, MGAT5B,
MIF, MIR146A, MIR223, MIR34A, MLH1, MME, MMP1, MMP13, MMP2, MMP3, MMP9, MPO, MRGPRD, MRGPRX2, MRTFA, MS4A1, MST1R, MTOR, MUC1, MUC16, MUC17, MUC5AC, MXI1, MYB, MYC,
MYD88, MYOC, NAMPT, NCOA2, NCSTN, NEDD4L, NEIL1, NES, NET1, NEWENTRY, NFATC2, NFE2L2, NFKB1, NFKBIA, NHEJ1, NLRP1, NME2, NOS2, NOS3, NPR1, NPR2, NR1H2, NR1I2, NR2E3, NR3C1,
NR3C2, NR4A1, NR5A1, NRIP1, NSF, NTN1, NTRK1, OCIAD2, OGT, OLFM4, OLR1, OPA1, OPRD1, OPRK1, OPRM1, OXT, P2RX4, P2RX7, P2RY14, P2RY6, PADI2, PADI4, PAEP, PAK1, PAK2,
PAK3, PARN, PARP1, PCBP2, PCK2, PCNA, PDCD5, PDGFA, PDGFRA, PDGFRB, PDIA6, PEBP1, PFKFB3, PGF, PHB1, PHF8, PIK3CA, PIK3CG, PIK3R3, PIP5K1A, PKM, PLA2G2A, PLA2G6, PLAT, PLAU,
PLAUR, PLCG2, PLCH2, PLD1, PLD2, PLIN1, PLP1, PLTP, PML, POLH, PON1, POU2F1, POU5F1, PPARA, PPARG, PPARGC1A, PPIA, PPP1R12A, PPP1R13L, PPP5C, PREX2, PRKAA2, PRKACA, PRKCA, PRKCB,
PRKCD, PRKCE, PRKD1, PRKD2, PRKG1, PRL, PRLR, PRNP, PROS1, PSCA, PSMB1, PTEN, PTGER4, PTGES, PTGFR, PTGS2, PTH, PTK2, PTK2B, PTPN23, PTPN3, PTPRC, PTPRN, PUF60, PXN,
PYY, RAC1, RAD1, RAD23B, RAD51, RAD52, RAD54L2, RAD9A, RASA4, RASGEF1B, RASGRF1, RBMY1A1, RELA, REN, RET, RETNLB, RGN, RGS13, RGS2, RHBDL2, RHEB, RHOA, RICTOR, RIGI, RIPK1,
RPL29, RPS6KA4, RPS6KA5, RPS6KB1, RPTOR, RUNX2, RXRA, RYR2, S100A4, S100A6, S100A8, S100B, S100G, S1PR2, SAA1, SAMD9, SCARB1, SCNN1A, SDC1, SEC22B, SEC23A, SEC61A1, SELE, SELP, SELPLG,
SEMA3A, SERPINB2, SERPINE1, SERPINE2, SERPINF1, SFRP1, SFTPA1, SH3KBP1, SHH, SKP2, SLC12A7, SLC13A5, SLC1A2, SLC22A5, SLC22A6, SLC22A7, SLC22A8, SLC26A3, SLC26A4, SLC27A1, SLC2A1, SLC2A2, SLC30A8, SLC39A10, SLC39A6,
SLC4A4, SLC7A11, SLC9A3, SLIT2, SMAD2, SMAD3, SNAI1, SNAI2, SNCA, SOCS3, SORT1, SOST, SOX4, SOX9, SP1, SPDEF, SPP1, SRC, STAR, STAT1, STAT3, STAT5A, STAT5B, STAT6, STC1,
STUB1, STX1A, SUMO1, TBX21, TDG, TEAD4, TEK, TERT, TFAP2A, TFF1, TGFA, TGFB1, TGFB2, TGFB3, THBD, THBS1, THOP1, THRB, TIAM1, TIMP1, TIMP2, TLR2, TLR3, TLR4, TLR5,
TLR8, TLR9, TNC, TNF, TNFAIP6, TNFRSF11A, TNFRSF11B, TNFRSF13C, TNFRSF14, TNFRSF17, TNFRSF1A, TNFRSF21, TNFRSF8, TNFSF10, TNFSF11, TNFSF13, TOP2A, TP53, TP63, TP73, TRAF3IP2, TRAF3IP3, TRAF6, TSC2, TSC22D3,
TSLP, TYMP, UCP2, UGT1A1, USF1, USF2, USP37, VCAM1, VCAN, VDR, VEGFA, VEGFC, VIPR1, WNT5A, WRN, XAF1, XIAP, XPC, XPO1, YAP1, YY1, ZAP70
